GO term: natural killer cell inhibitory signaling pathway
Species: Macaca mulatta
Database: Gene Ontology annotations
Description: The series of molecular signals initiated by an extracellular ligand binding to a receptor on the surface of a natural killer cell capable of inhibiting an immune effector process contributing to an immune response.
Identifier: GO:0002769
Synonyms: natural killer cell inhibitory signalling pathway; NK cell inhibitory signaling pathway
Parent terms: is a immune response-inhibiting cell surface receptor signaling pathway
Aspect: biological process
Evidence codes: IBA biological aspect of ancestor; IEA electronic annotation

Genes annotated directly (2):
- KLRC1 (killer cell lectin like receptor C1): involved in, IBA
- CLEC12B (C-type lectin domain family 12 member B): involved in, IBA; IEA
